Disease: distal arthrogryposis type 2B
Species: Caenorhabditis elegans
Database: Alliance of Genome Resources disease annotations
Description: A distal arthrogryposis characterized by contractures of the distal joints of the limbs, triangular face, downslanting palpebral fissures, small mouth, and high arched palate.
Identifier: DOID:0111599
Synonyms: arthrogryposis multiplex congenita, type 2B; DA2B; distal arthrogryposis multiplex congenita, type 2B; distal arthrogryposis multiplex congenita type II, with craniofacial abnormalities; Freeman-Sheldon syndrome variant; FSSV
Parent terms: is a Distal Arthrogryposis Type 2
Child terms with annotated genes: distal arthrogryposis type 2B1 (4); distal arthrogryposis type 2B2 (4); distal arthrogryposis type 2B3 (5)
Evidence codes: IEA electronic annotation

Associated genes (10):
- lev-11 (Levamisole resistant protein 11;Tropomyosin;Tropomyosin isoforms a/b/d/f;Tropomyosin isoforms c/e): implicated via orthology, IEA based on TPM2 (Hsa)
- mup-2 (Troponin T): implicated via orthology, IEA based on TNNT3 (Hsa)
- myo-1 (Myosin-1): implicated via orthology, IEA based on MYH3 (Hsa)
- myo-2 (Myosin-2): implicated via orthology, IEA based on MYH3 (Hsa)
- myo-3 (Myosin-3): implicated via orthology, IEA based on MYH3 (Hsa)
- myo-5 (MYOsin heavy chain structural genes): implicated via orthology, IEA based on MYH3 (Hsa)
- tnt-2 (Troponin T): implicated via orthology, IEA based on TNNT3 (Hsa)
- tnt-3 (TropoNin T;Troponin T): implicated via orthology, IEA based on TNNT3 (Hsa)
- tnt-4 (Troponin T, skeletal muscle): implicated via orthology, IEA based on TNNT3 (Hsa)
- unc-54 (Myosin-4): implicated via orthology, IEA based on MYH3 (Hsa)

Further genes annotated to more specific terms (4):
- tni-1 (Troponin I 1)
- tni-3 (Troponin I 3)
- tni-4 (Troponin I 4)
- unc-27 (Troponin I 2)
